GO term: osteoblast differentiation
Species: Sus scrofa
Database: Gene Ontology annotations
Description: The process whereby a relatively unspecialized cell acquires the specialized features of an osteoblast, a mesodermal or neural crest cell that gives rise to bone.
Identifier: GO:0001649
Synonyms: osteoblast cell differentiation
Parent terms: is a cell differentiation; part of ossification
Child terms with annotated genes: osteoblast development (3)
Aspect: biological process
Evidence codes: IBA biological aspect of ancestor; IEA electronic annotation; ISS sequence or structural similarity

Genes annotated directly (5):
- BGLAP (bone gamma-carboxyglutamate protein): involved in, IBA; IEA
- CCL3L1 (chemokine (C-C motif) ligand 3-like 1): involved in, ISS
- BMP2 (bone morphogenetic protein 2): involved in, IBA
- MEF2C (myocyte enhancer factor 2C): involved in, ISS
- CCN2 (cellular communication network factor 2): involved in, IEA; ISS

Genes annotated directly: involved in, IEA (26):
ACVR2A, BMP3, BMP7, BMPR1B, BMPR2, CCN4, CTNNB1, CYP24A1, DLX5, EPHA2, FIGNL1, GDF10, GLIS1, IGFBP2, IGFBP3, LEF1, LGR4, PANX3, PTPRB, RUNX2, SFRP1, SMAD5, SMAD9, SNAI1, SNAI2,
SP7

Further genes annotated to more specific terms (3):
CLEC5A, TNN, LIMD1
